Organism: Mus musculus
Source: Alliance of Genome Resources disease annotations
Evidence codes: IEA electronic annotation; TAS traceable author statement

Associated genes (1):
- Tnfsf11 (tumor necrosis factor (ligand) superfamily, member 11): implicated, TAS (Tnfsf11<tles>) PMID:22068587; TAS (Tnfsf11<gum>) PMID:26234751; TAS (Tnfsf11<tm1Ywc>) PMID:22836362 | implicated via orthology, IEA based on TNFSF11 (Hsa)

Disease: autosomal recessive osteopetrosis 2
An osteopetrosis characterized by autosomal recessive inheritance that has material basis in homozygous mutation in the TNFSF11 gene on chromosome 13q14.
Identifier: DOID:0110943
Synonyms: mild autosomal recessive form of osteopetrosis; OPTB2; osteoclast-poor osteopetrosis; osteopetrosis, mild autosomal recessive form; TNFSF11-RELATED CONDITION
Parent terms: is a autosomal recessive disease; is a osteopetrosis
